# positive regulation of lens epithelial cell proliferation

Organism: Canis lupus familiaris
Source: Gene Ontology annotations
Aspect: biological process
Evidence codes: IEA electronic annotation

Any process that activates or increases the frequency, rate or extent of lens epithelial cell proliferation.

Genes annotated directly (2):
- FOXE3 (forkhead box E3): involved in, IEA
- SOX11 (SRY-box transcription factor 11): involved in, IEA

Identifier: GO:2001111
Parent terms: is a positive regulation of epithelial cell proliferation; is a regulation of lens epithelial cell proliferation
Regulates: positively regulates lens epithelial cell proliferation
